# Leiomyosarcoma_cell

Organism: Homo sapiens
Source: Enrichr library Jensen TISSUES
Set type: genes or proteins expressed in a tissue or cell type
Resource: http://tissues.jensenlab.org/

Genes (20):
- ATAD3B (ATPase family AAA domain containing 3B)
- ATP6V1G2 (ATPase H+ transporting V1 subunit G2)
- CD47 (CD47 molecule)
- CNOT1 (CCR4-NOT transcription complex subunit 1)
- ELOVL5 (ELOVL fatty acid elongase 5)
- NGEF (neuronal guanine nucleotide exchange factor)
- PBDC1 (polysaccharide biosynthesis domain containing 1)
- POM121C (POM121 transmembrane nucleoporin C)
- RADX (RPA1 related single stranded DNA binding protein, X-linked)
- RBM14 (RNA binding motif protein 14)
- RNF41 (ring finger protein 41)
- SCYL2 (SCY1 like pseudokinase 2)
- SH3BGR (SH3 domain binding glutamate rich protein)
- STRBP (spermatid perinuclear RNA binding protein)
- TMEM91 (transmembrane protein 91)
- UBR7 (ubiquitin protein ligase E3 component n-recognin 7)
- ZBED8 (zinc finger BED-type containing 8)
- ZFYVE28 (zinc finger FYVE-type containing 28)
- ZNF12 (zinc finger protein 12)
- ZNF695 (zinc finger protein 695)
